Organism: Homo sapiens
Source: miEAA, miRWalk GO mature

microRNAs (22):
hsa-miR-1-3p, hsa-miR-106b-5p, hsa-miR-124-3p, hsa-miR-137-3p, hsa-miR-155-5p, hsa-miR-185-5p, hsa-miR-186-5p, hsa-miR-191-5p, hsa-miR-195-5p, hsa-miR-216a-5p, hsa-miR-224-5p, hsa-miR-26b-5p, hsa-miR-29a-3p, hsa-miR-29b-3p, hsa-miR-29c-3p, hsa-miR-330-3p, hsa-miR-335-5p, hsa-miR-375-3p, hsa-miR-484, hsa-miR-608, hsa-miR-7-5p, hsa-miR-93-3p

microRNA set: GO0031424 keratinization
